Organism: Mus musculus
Source: Alliance of Genome Resources disease annotations
Evidence codes: IEA electronic annotation

Associated genes (1):
- Ceacam16 (CEA cell adhesion molecule 16): implicated via orthology, IEA based on CEACAM16 (Hsa)

Disease: autosomal recessive nonsyndromic deafness 113
An autosomal recessive nonsyndromic deafness characterized by postlingual progressive hearing impairment that has material basis in homozygous or compound heterozygous mutation in the CEACAM16 gene on chromosome 19q13.
Identifier: DOID:0111636
Synonyms: autosomal recessive deafness 113; DFNB113; Hhearing loss, autosomal recessive 113
Parent terms: is a autosomal recessive nonsyndromic deafness
